Gene list: response to axon injury
Species: Homo sapiens
Database: Harmonizome dataset GO Biological Process Annotations 2025
Description: Any process that results in a change in state or activity of a cell or an organism (in terms of movement, secretion, enzyme production, gene expression, etc.) as a result of an axon injury stimulus. (Gene Ontology, GO_0048678)
Link: http://amigo.geneontology.org/amigo/term/GO:0048678
Set type: biological process
Association: gene-biological process associations from curated gene annotations
Measurement: association by literature curation

Genes (19):
- DPYSL3 (dihydropyrimidinase like 3)
- RTN4RL1 (reticulon 4 receptor like 1)
- FOLR2 (folate receptor beta)
- TYROBP (transmembrane immune signaling adaptor TYROBP)
- P2RY12 (purinergic receptor P2Y12)
- FLRT3 (fibronectin leucine rich transmembrane protein 3)
- MAPK8IP3 (mitogen-activated protein kinase 8 interacting protein 3)
- RTN4RL2 (reticulon 4 receptor like 2)
- SARM1 (sterile alpha and TIR motif containing 1)
- MORN4 (MORN repeat containing 4)
- MTR (5-methyltetrahydrofolate-homocysteine methyltransferase)
- P2RX4 (purinergic receptor P2X 4)
- APOD (apolipoprotein D)
- NREP (neuronal regeneration related protein)
- TREM2 (triggering receptor expressed on myeloid cells 2)
- DHFR (dihydrofolate reductase)
- PLCG2 (phospholipase C gamma 2)
- SOD1 (superoxide dismutase 1)
- GAP43 (growth associated protein 43)
